a2780
Homo sapiens, Harmonizome dataset GeneRIF Biological Term Annotations

Set type: biological term
Association: gene-biological term associations from literature-supported statements describing functions of genes
Measurement: association by literature curation

Genes (30):
ABCB1 CD59 CDC25C COL11A1 COL12A1 COL1A2 COL21A1 EFEMP1 ESR2 FASN GPC3 GPC6 HIF1A LAMA2 LAMB1 LOX LUM MAPK1 MAPK3 MAPK8 MGP MIR130A MMP3 PTEN RBM17
SDC2 TGFB1 TIMP3 TUBB3 XIAP
